# dicarboxylic acid metabolic process (GO:0043648)

Organism: Caenorhabditis elegans
Source: WormEnrichr library Coexpression Predicted GO Biological Process 2018
Set type: genes predicted for the term from their co-expression with genes already linked to it

Genes (200):
rps-10, ndab-1, R07E3.1, zip-3, swt-7, tfg-1, hxk-2, Y32F6A.4, F56F10.1, pas-7, zipt-2.2, got-2.2, asp-2, rpl-14, T25B9.9, T04A8.7, wars-1, rps-14, rhr-1, acs-1, prdx-2, ucr-1, cyn-3, mppa-1, elo-5,
daf-22, C18B2.5, sptl-1, acl-7, phb-1, strt-10, romo-1, phb-2, R09F10.1, tomm-40, mev-1, T02H6.11, rps-5, alp-1, mdh-1, atp-5, twk-42, rps-4, sdhd-1, F35C8.5, rpl-35, nhr-80, nkb-3, Y54G2A.18, uba-5,
apy-1, psme-3, Y7A5A.1, gsnl-1, cept-1, spl-1, rpl-15, sod-2, pcp-3, haf-4, prdh-1, haf-9, AC3.5, pbs-6, bckd-1A, elo-6, ctsa-4.1, ctsa-2, K12H4.7, R102.4, nduf-9, rps-9, pcp-2, sid-2, aagr-1,
abhd-3.2, haao-1, B0303.11, timm-23, pyp-1, snf-3, pmt-2, rpl-22, nuo-5, ltah-1.2, F32H5.1, adt-2, F09E5.3, mtss-1, etfa-1, vha-4, rack-1, sdha-1, acaa-2, F40A3.3, pph-5, Y22D7AL.10, aat-6, oatr-1, gpd-3,
asb-2, aldo-1, srf-3, cox-15, tufm-1, pgk-1, pas-1, pas-4, umps-1, grd-5, C01B10.3, art-1, lev-11, act-5, col-42, ctsa-1.2, tnt-2, asp-1, vha-20, vha-12, cri-3, pcp-1, kat-1, nspg-6, nduv-2,
coq-5, ech-5, gale-1, tmem-135, acox-1.4, unc-27, bas-1, amt-4, mrpl-39, eelo-2, rps-3, mlc-1, cpr-4, spp-1, hpd-1, B0250.5, manf-1, gas-1, gba-1, asg-2, mlc-2, asp-5, C45E5.1, vha-6, F58F12.1,
elo-1, C34C12.8, aqp-7, ctsa-3.1, mdh-2, ndub-3, pgm-1, tpi-1, rpl-9, hip-1, mec-5, asp-3, rps-20, cyp-33C9, gsy-1, let-754, ldp-1, cpr-5, pcp-4, grd-3, C31H5.6, ndua-7, cyc-1, ubq-2, bcat-1,
slc-36.2, har-1, nduf-6, fitm-2, fbp-1, ndus-8, lipl-5, dhcr-24, tufm-2, abhd-3.1, bckd-1B, got-1.2, gta-1, fars-3, pyk-1, elo-2, pfn-2, ech-7, csq-1, mppb-1, rpl-24, gpd-2, srdh-1, mai-2, act-1
